Organism: Homo sapiens
Source: miEAA, KEGG mature (part 1 of 2)

microRNAs (1981):
hsa-let-7a-2-3p, hsa-let-7a-3p, hsa-let-7a-5p, hsa-let-7b-3p, hsa-let-7b-5p, hsa-let-7c-3p, hsa-let-7c-5p, hsa-let-7d-5p, hsa-let-7e-5p, hsa-let-7f-1-3p, hsa-let-7f-2-3p, hsa-let-7f-5p, hsa-let-7g-3p, hsa-let-7g-5p, hsa-let-7i-5p, hsa-miR-1-3p, hsa-miR-1-5p, hsa-miR-100-3p, hsa-miR-100-5p, hsa-miR-101-3p, hsa-miR-101-5p, hsa-miR-103a-2-5p, hsa-miR-103a-3p, hsa-miR-105-5p, hsa-miR-106a-3p,
hsa-miR-106a-5p, hsa-miR-106b-3p, hsa-miR-106b-5p, hsa-miR-107, hsa-miR-10a-3p, hsa-miR-10a-5p, hsa-miR-10b-3p, hsa-miR-10b-5p, hsa-miR-1178-3p, hsa-miR-1178-5p, hsa-miR-1179, hsa-miR-1180-3p, hsa-miR-1180-5p, hsa-miR-1185-1-3p, hsa-miR-1185-2-3p, hsa-miR-1185-5p, hsa-miR-1193, hsa-miR-1197, hsa-miR-1199-5p, hsa-miR-1200, hsa-miR-1203, hsa-miR-1206, hsa-miR-1207-3p, hsa-miR-1207-5p, hsa-miR-1208,
hsa-miR-122-5p, hsa-miR-1224-3p, hsa-miR-1224-5p, hsa-miR-1225-3p, hsa-miR-1225-5p, hsa-miR-1226-3p, hsa-miR-1227-3p, hsa-miR-1227-5p, hsa-miR-1228-3p, hsa-miR-1228-5p, hsa-miR-1229-3p, hsa-miR-1229-5p, hsa-miR-122b-3p, hsa-miR-122b-5p, hsa-miR-1231, hsa-miR-1233-3p, hsa-miR-1233-5p, hsa-miR-1236-3p, hsa-miR-1236-5p, hsa-miR-1237-3p, hsa-miR-1237-5p, hsa-miR-1238-3p, hsa-miR-1238-5p, hsa-miR-124-3p, hsa-miR-1244,
hsa-miR-1245a, hsa-miR-1245b-3p, hsa-miR-1245b-5p, hsa-miR-1247-3p, hsa-miR-1248, hsa-miR-1249-5p, hsa-miR-1250-3p, hsa-miR-1251-3p, hsa-miR-1251-5p, hsa-miR-1252-3p, hsa-miR-1252-5p, hsa-miR-1253, hsa-miR-1255a, hsa-miR-1255b-2-3p, hsa-miR-1255b-5p, hsa-miR-1257, hsa-miR-125a-3p, hsa-miR-125a-5p, hsa-miR-125b-1-3p, hsa-miR-125b-2-3p, hsa-miR-125b-5p, hsa-miR-126-3p, hsa-miR-126-5p, hsa-miR-1260a, hsa-miR-1260b,
hsa-miR-1261, hsa-miR-1262, hsa-miR-1263, hsa-miR-1264, hsa-miR-1265, hsa-miR-1266-3p, hsa-miR-1266-5p, hsa-miR-1267, hsa-miR-127-3p, hsa-miR-127-5p, hsa-miR-1270, hsa-miR-1271-5p, hsa-miR-1272, hsa-miR-1273h-3p, hsa-miR-1273h-5p, hsa-miR-1275, hsa-miR-1276, hsa-miR-1277-5p, hsa-miR-1278, hsa-miR-1279, hsa-miR-128-1-5p, hsa-miR-128-2-5p, hsa-miR-128-3p, hsa-miR-1281, hsa-miR-1284,
hsa-miR-1285-3p, hsa-miR-1285-5p, hsa-miR-1286, hsa-miR-1287-3p, hsa-miR-1287-5p, hsa-miR-1288-3p, hsa-miR-1288-5p, hsa-miR-1289, hsa-miR-129-1-3p, hsa-miR-129-2-3p, hsa-miR-129-5p, hsa-miR-1290, hsa-miR-1291, hsa-miR-1292-3p, hsa-miR-1293, hsa-miR-1294, hsa-miR-1295b-5p, hsa-miR-1296-3p, hsa-miR-1296-5p, hsa-miR-1297, hsa-miR-1301-3p, hsa-miR-1303, hsa-miR-1304-3p, hsa-miR-1304-5p, hsa-miR-1305,
hsa-miR-1306-5p, hsa-miR-130a-3p, hsa-miR-130a-5p, hsa-miR-130b-3p, hsa-miR-130b-5p, hsa-miR-132-3p, hsa-miR-132-5p, hsa-miR-1321, hsa-miR-1322, hsa-miR-1323, hsa-miR-1324, hsa-miR-133a-3p, hsa-miR-133a-5p, hsa-miR-133b, hsa-miR-1343-3p, hsa-miR-1343-5p, hsa-miR-135a-3p, hsa-miR-135a-5p, hsa-miR-135b-3p, hsa-miR-135b-5p, hsa-miR-136-3p, hsa-miR-136-5p, hsa-miR-137-3p, hsa-miR-138-1-3p, hsa-miR-138-5p,
hsa-miR-139-3p, hsa-miR-139-5p, hsa-miR-140-3p, hsa-miR-140-5p, hsa-miR-141-3p, hsa-miR-141-5p, hsa-miR-142-3p, hsa-miR-142-5p, hsa-miR-143-3p, hsa-miR-143-5p, hsa-miR-144-3p, hsa-miR-144-5p, hsa-miR-145-3p, hsa-miR-145-5p, hsa-miR-1468-3p, hsa-miR-146a-3p, hsa-miR-146a-5p, hsa-miR-146b-3p, hsa-miR-146b-5p, hsa-miR-1470, hsa-miR-147a, hsa-miR-147b-3p, hsa-miR-148a-3p, hsa-miR-148a-5p, hsa-miR-148b-3p,
hsa-miR-149-3p, hsa-miR-149-5p, hsa-miR-150-3p, hsa-miR-150-5p, hsa-miR-151a-5p, hsa-miR-152-3p, hsa-miR-153-3p, hsa-miR-153-5p, hsa-miR-1537-5p, hsa-miR-1539, hsa-miR-154-5p, hsa-miR-155-3p, hsa-miR-155-5p, hsa-miR-15a-3p, hsa-miR-15a-5p, hsa-miR-15b-3p, hsa-miR-15b-5p, hsa-miR-16-1-3p, hsa-miR-16-2-3p, hsa-miR-16-5p, hsa-miR-17-3p, hsa-miR-17-5p, hsa-miR-181a-2-3p, hsa-miR-181a-5p, hsa-miR-181b-5p,
hsa-miR-181c-3p, hsa-miR-181c-5p, hsa-miR-181d-3p, hsa-miR-181d-5p, hsa-miR-182-5p, hsa-miR-1825, hsa-miR-1827, hsa-miR-183-3p, hsa-miR-183-5p, hsa-miR-184, hsa-miR-185-3p, hsa-miR-185-5p, hsa-miR-186-3p, hsa-miR-186-5p, hsa-miR-187-3p, hsa-miR-187-5p, hsa-miR-188-3p, hsa-miR-188-5p, hsa-miR-18a-3p, hsa-miR-18a-5p, hsa-miR-18b-3p, hsa-miR-18b-5p, hsa-miR-1908-5p, hsa-miR-1909-3p, hsa-miR-1909-5p,
hsa-miR-190a-3p, hsa-miR-190a-5p, hsa-miR-190b-5p, hsa-miR-191-5p, hsa-miR-1910-3p, hsa-miR-1911-3p, hsa-miR-1912-3p, hsa-miR-1913, hsa-miR-1914-3p, hsa-miR-1914-5p, hsa-miR-1915-3p, hsa-miR-1915-5p, hsa-miR-192-3p, hsa-miR-192-5p, hsa-miR-193a-3p, hsa-miR-193a-5p, hsa-miR-193b-3p, hsa-miR-194-3p, hsa-miR-194-5p, hsa-miR-195-3p, hsa-miR-195-5p, hsa-miR-196a-3p, hsa-miR-196a-5p, hsa-miR-196b-3p, hsa-miR-196b-5p,
hsa-miR-197-3p, hsa-miR-197-5p, hsa-miR-1972, hsa-miR-1976, hsa-miR-198, hsa-miR-199a-3p, hsa-miR-199a-5p, hsa-miR-199b-3p, hsa-miR-199b-5p, hsa-miR-19a-3p, hsa-miR-19a-5p, hsa-miR-19b-1-5p, hsa-miR-19b-2-5p, hsa-miR-19b-3p, hsa-miR-200a-3p, hsa-miR-200a-5p, hsa-miR-200b-3p, hsa-miR-200b-5p, hsa-miR-200c-3p, hsa-miR-200c-5p, hsa-miR-202-3p, hsa-miR-202-5p, hsa-miR-203a-3p, hsa-miR-203a-5p, hsa-miR-204-5p,
hsa-miR-205-3p, hsa-miR-205-5p, hsa-miR-2052, hsa-miR-2053, hsa-miR-2054, hsa-miR-206, hsa-miR-208a-3p, hsa-miR-208a-5p, hsa-miR-208b-3p, hsa-miR-208b-5p, hsa-miR-20a-3p, hsa-miR-20a-5p, hsa-miR-20b-3p, hsa-miR-20b-5p, hsa-miR-21-3p, hsa-miR-21-5p, hsa-miR-210-3p, hsa-miR-211-3p, hsa-miR-211-5p, hsa-miR-2110, hsa-miR-2113, hsa-miR-2114-3p, hsa-miR-2115-3p, hsa-miR-2115-5p, hsa-miR-2116-3p,
hsa-miR-2116-5p, hsa-miR-2117, hsa-miR-212-3p, hsa-miR-212-5p, hsa-miR-214-3p, hsa-miR-214-5p, hsa-miR-215-3p, hsa-miR-215-5p, hsa-miR-216a-3p, hsa-miR-216a-5p, hsa-miR-216b-3p, hsa-miR-216b-5p, hsa-miR-217-5p, hsa-miR-218-2-3p, hsa-miR-218-5p, hsa-miR-219a-5p, hsa-miR-219b-3p, hsa-miR-219b-5p, hsa-miR-22-3p, hsa-miR-22-5p, hsa-miR-221-3p, hsa-miR-221-5p, hsa-miR-222-3p, hsa-miR-222-5p, hsa-miR-223-3p,
hsa-miR-223-5p, hsa-miR-224-3p, hsa-miR-224-5p, hsa-miR-2276-3p, hsa-miR-2276-5p, hsa-miR-2277-3p, hsa-miR-2278, hsa-miR-2355-3p, hsa-miR-2355-5p, hsa-miR-2392, hsa-miR-23a-3p, hsa-miR-23a-5p, hsa-miR-23b-3p, hsa-miR-23b-5p, hsa-miR-23c, hsa-miR-24-3p, hsa-miR-2467-3p, hsa-miR-2467-5p, hsa-miR-25-3p, hsa-miR-25-5p, hsa-miR-2681-5p, hsa-miR-2682-3p, hsa-miR-2682-5p, hsa-miR-26a-1-3p, hsa-miR-26a-2-3p,
hsa-miR-26a-5p, hsa-miR-26b-5p, hsa-miR-27a-3p, hsa-miR-27b-3p, hsa-miR-27b-5p, hsa-miR-28-3p, hsa-miR-28-5p, hsa-miR-296-3p, hsa-miR-296-5p, hsa-miR-297, hsa-miR-298, hsa-miR-299-3p, hsa-miR-299-5p, hsa-miR-29a-3p, hsa-miR-29a-5p, hsa-miR-29b-2-5p, hsa-miR-29b-3p, hsa-miR-29c-3p, hsa-miR-300, hsa-miR-301a-3p, hsa-miR-301a-5p, hsa-miR-301b-3p, hsa-miR-301b-5p, hsa-miR-302a-3p, hsa-miR-302a-5p,
hsa-miR-302b-3p, hsa-miR-302b-5p, hsa-miR-302c-3p, hsa-miR-302c-5p, hsa-miR-302d-3p, hsa-miR-302d-5p, hsa-miR-302e, hsa-miR-302f, hsa-miR-3064-3p, hsa-miR-3064-5p, hsa-miR-3065-3p, hsa-miR-3065-5p, hsa-miR-3074-3p, hsa-miR-3074-5p, hsa-miR-30a-3p, hsa-miR-30a-5p, hsa-miR-30b-3p, hsa-miR-30b-5p, hsa-miR-30c-1-3p, hsa-miR-30c-2-3p, hsa-miR-30c-5p, hsa-miR-30d-3p, hsa-miR-30d-5p, hsa-miR-30e-3p, hsa-miR-30e-5p,
hsa-miR-31-3p, hsa-miR-31-5p, hsa-miR-3116, hsa-miR-3117-3p, hsa-miR-3117-5p, hsa-miR-3119, hsa-miR-3120-3p, hsa-miR-3121-3p, hsa-miR-3121-5p, hsa-miR-3122, hsa-miR-3123, hsa-miR-3124-3p, hsa-miR-3125, hsa-miR-3126-5p, hsa-miR-3127-3p, hsa-miR-3127-5p, hsa-miR-3128, hsa-miR-3129-3p, hsa-miR-3129-5p, hsa-miR-3130-3p, hsa-miR-3130-5p, hsa-miR-3132, hsa-miR-3133, hsa-miR-3134, hsa-miR-3135b,
hsa-miR-3136-3p, hsa-miR-3139, hsa-miR-3140-3p, hsa-miR-3140-5p, hsa-miR-3141, hsa-miR-3143, hsa-miR-3144-3p, hsa-miR-3144-5p, hsa-miR-3145-3p, hsa-miR-3145-5p, hsa-miR-3147, hsa-miR-3148, hsa-miR-3149, hsa-miR-3150a-3p, hsa-miR-3150b-3p, hsa-miR-3151-3p, hsa-miR-3151-5p, hsa-miR-3152-5p, hsa-miR-3153, hsa-miR-3154, hsa-miR-3155a, hsa-miR-3155b, hsa-miR-3156-3p, hsa-miR-3156-5p, hsa-miR-3157-3p,
hsa-miR-3157-5p, hsa-miR-3158-5p, hsa-miR-3159, hsa-miR-3160-3p, hsa-miR-3160-5p, hsa-miR-3161, hsa-miR-3162-3p, hsa-miR-3163, hsa-miR-3165, hsa-miR-3166, hsa-miR-3167, hsa-miR-3169, hsa-miR-3170, hsa-miR-3171, hsa-miR-3173-3p, hsa-miR-3173-5p, hsa-miR-3175, hsa-miR-3177-5p, hsa-miR-3179, hsa-miR-3180, hsa-miR-3180-3p, hsa-miR-3180-5p, hsa-miR-3183, hsa-miR-3184-5p, hsa-miR-3187-3p,
hsa-miR-3187-5p, hsa-miR-3188, hsa-miR-3189-3p, hsa-miR-3190-5p, hsa-miR-3191-3p, hsa-miR-3191-5p, hsa-miR-3192-3p, hsa-miR-3192-5p, hsa-miR-3194-5p, hsa-miR-3196, hsa-miR-3197, hsa-miR-3199, hsa-miR-32-3p, hsa-miR-32-5p, hsa-miR-3200-5p, hsa-miR-3201, hsa-miR-3202, hsa-miR-320a-3p, hsa-miR-320b, hsa-miR-320c, hsa-miR-320d, hsa-miR-320e, hsa-miR-323a-3p, hsa-miR-323a-5p, hsa-miR-324-3p,
hsa-miR-324-5p, hsa-miR-326, hsa-miR-328-3p, hsa-miR-328-5p, hsa-miR-329-3p, hsa-miR-329-5p, hsa-miR-330-3p, hsa-miR-330-5p, hsa-miR-331-3p, hsa-miR-331-5p, hsa-miR-335-3p, hsa-miR-335-5p, hsa-miR-337-3p, hsa-miR-338-3p, hsa-miR-338-5p, hsa-miR-339-3p, hsa-miR-339-5p, hsa-miR-33a-3p, hsa-miR-33a-5p, hsa-miR-33b-3p, hsa-miR-33b-5p, hsa-miR-340-3p, hsa-miR-340-5p, hsa-miR-342-3p, hsa-miR-342-5p,
hsa-miR-345-3p, hsa-miR-345-5p, hsa-miR-346, hsa-miR-34a-3p, hsa-miR-34a-5p, hsa-miR-34b-3p, hsa-miR-34b-5p, hsa-miR-34c-3p, hsa-miR-34c-5p, hsa-miR-3529-3p, hsa-miR-3605-5p, hsa-miR-3606-3p, hsa-miR-3606-5p, hsa-miR-3609, hsa-miR-361-3p, hsa-miR-361-5p, hsa-miR-3611, hsa-miR-3612, hsa-miR-3613-3p, hsa-miR-3613-5p, hsa-miR-3614-5p, hsa-miR-3616-3p, hsa-miR-3616-5p, hsa-miR-3617-3p, hsa-miR-3617-5p,
hsa-miR-3619-3p, hsa-miR-3619-5p, hsa-miR-362-3p, hsa-miR-362-5p, hsa-miR-3620-3p, hsa-miR-3621, hsa-miR-3622a-3p, hsa-miR-3622a-5p, hsa-miR-3622b-3p, hsa-miR-3622b-5p, hsa-miR-363-3p, hsa-miR-363-5p, hsa-miR-3646, hsa-miR-3650, hsa-miR-3652, hsa-miR-3657, hsa-miR-3658, hsa-miR-3659, hsa-miR-365a-3p, hsa-miR-365a-5p, hsa-miR-365b-3p, hsa-miR-365b-5p, hsa-miR-3660, hsa-miR-3662, hsa-miR-3663-3p,
hsa-miR-3663-5p, hsa-miR-3664-3p, hsa-miR-3664-5p, hsa-miR-3665, hsa-miR-3666, hsa-miR-3667-3p, hsa-miR-3667-5p, hsa-miR-3668, hsa-miR-367-3p, hsa-miR-367-5p, hsa-miR-3671, hsa-miR-3672, hsa-miR-3674, hsa-miR-3675-5p, hsa-miR-3678-3p, hsa-miR-3679-3p, hsa-miR-3679-5p, hsa-miR-3680-3p, hsa-miR-3681-3p, hsa-miR-3681-5p, hsa-miR-3685, hsa-miR-3686, hsa-miR-3688-3p, hsa-miR-3688-5p, hsa-miR-3689a-3p,
hsa-miR-3689b-3p, hsa-miR-3689c, hsa-miR-3689d, hsa-miR-369-3p, hsa-miR-369-5p, hsa-miR-3690, hsa-miR-3691-3p, hsa-miR-3691-5p, hsa-miR-3692-3p, hsa-miR-3692-5p, hsa-miR-370-3p, hsa-miR-3714, hsa-miR-371a-3p, hsa-miR-371a-5p, hsa-miR-371b-3p, hsa-miR-371b-5p, hsa-miR-372-3p, hsa-miR-372-5p, hsa-miR-373-3p, hsa-miR-373-5p, hsa-miR-374a-3p, hsa-miR-374a-5p, hsa-miR-374b-5p, hsa-miR-374c-3p, hsa-miR-374c-5p,
hsa-miR-375-3p, hsa-miR-376a-3p, hsa-miR-376b-5p, hsa-miR-376c-3p, hsa-miR-376c-5p, hsa-miR-377-3p, hsa-miR-377-5p, hsa-miR-378a-3p, hsa-miR-378a-5p, hsa-miR-378g, hsa-miR-378j, hsa-miR-379-3p, hsa-miR-379-5p, hsa-miR-380-3p, hsa-miR-381-3p, hsa-miR-382-3p, hsa-miR-382-5p, hsa-miR-383-3p, hsa-miR-383-5p, hsa-miR-384, hsa-miR-3908, hsa-miR-3909, hsa-miR-3910, hsa-miR-3911, hsa-miR-3912-5p,
hsa-miR-3913-5p, hsa-miR-3915, hsa-miR-3916, hsa-miR-3918, hsa-miR-3919, hsa-miR-3920, hsa-miR-3921, hsa-miR-3924, hsa-miR-3925-3p, hsa-miR-3925-5p, hsa-miR-3926, hsa-miR-3927-3p, hsa-miR-3927-5p, hsa-miR-3928-5p, hsa-miR-3929, hsa-miR-3934-5p, hsa-miR-3935, hsa-miR-3937, hsa-miR-3938, hsa-miR-3939, hsa-miR-3940-3p, hsa-miR-3940-5p, hsa-miR-3941, hsa-miR-3942-3p, hsa-miR-3942-5p,
hsa-miR-3943, hsa-miR-3944-5p, hsa-miR-3960, hsa-miR-3973, hsa-miR-3975, hsa-miR-3976, hsa-miR-3978, hsa-miR-409-3p, hsa-miR-410-3p, hsa-miR-411-3p, hsa-miR-412-3p, hsa-miR-421, hsa-miR-422a, hsa-miR-423-3p, hsa-miR-423-5p, hsa-miR-424-5p, hsa-miR-425-3p, hsa-miR-425-5p, hsa-miR-4251, hsa-miR-4252, hsa-miR-4254, hsa-miR-4255, hsa-miR-4256, hsa-miR-4257, hsa-miR-4258,
hsa-miR-4259, hsa-miR-4260, hsa-miR-4261, hsa-miR-4262, hsa-miR-4263, hsa-miR-4265, hsa-miR-4266, hsa-miR-4267, hsa-miR-4268, hsa-miR-4269, hsa-miR-4270, hsa-miR-4271, hsa-miR-4272, hsa-miR-4273, hsa-miR-4275, hsa-miR-4276, hsa-miR-4278, hsa-miR-4279, hsa-miR-4280, hsa-miR-4281, hsa-miR-4282, hsa-miR-4284, hsa-miR-4286, hsa-miR-4287, hsa-miR-4289,
hsa-miR-429, hsa-miR-4290, hsa-miR-4291, hsa-miR-4292, hsa-miR-4293, hsa-miR-4295, hsa-miR-4296, hsa-miR-4297, hsa-miR-4299, hsa-miR-4300, hsa-miR-4301, hsa-miR-4302, hsa-miR-4303, hsa-miR-4306, hsa-miR-4307, hsa-miR-4308, hsa-miR-4310, hsa-miR-4311, hsa-miR-4312, hsa-miR-4313, hsa-miR-4316, hsa-miR-4319, hsa-miR-432-3p, hsa-miR-432-5p, hsa-miR-4322,
hsa-miR-4323, hsa-miR-4324, hsa-miR-4325, hsa-miR-4326, hsa-miR-4328, hsa-miR-4329, hsa-miR-433-3p, hsa-miR-4418, hsa-miR-4421, hsa-miR-4422, hsa-miR-4423-3p, hsa-miR-4423-5p, hsa-miR-4425, hsa-miR-4426, hsa-miR-4427, hsa-miR-4428, hsa-miR-4429, hsa-miR-4430, hsa-miR-4432, hsa-miR-4433a-3p, hsa-miR-4433a-5p, hsa-miR-4433b-3p, hsa-miR-4433b-5p, hsa-miR-4434, hsa-miR-4435,
hsa-miR-4436a, hsa-miR-4436b-3p, hsa-miR-4437, hsa-miR-4438, hsa-miR-4441, hsa-miR-4443, hsa-miR-4445-3p, hsa-miR-4445-5p, hsa-miR-4446-5p, hsa-miR-4447, hsa-miR-4450, hsa-miR-4451, hsa-miR-4452, hsa-miR-4453, hsa-miR-4454, hsa-miR-4455, hsa-miR-4456, hsa-miR-4458, hsa-miR-4460, hsa-miR-4462, hsa-miR-4463, hsa-miR-4464, hsa-miR-4465, hsa-miR-4467, hsa-miR-4468,
hsa-miR-4469, hsa-miR-4470, hsa-miR-4472, hsa-miR-4473, hsa-miR-4474-5p, hsa-miR-4475, hsa-miR-4477a, hsa-miR-4477b, hsa-miR-4478, hsa-miR-448, hsa-miR-4480, hsa-miR-4481, hsa-miR-4482-3p, hsa-miR-4482-5p, hsa-miR-4483, hsa-miR-4485-5p, hsa-miR-4486, hsa-miR-4487, hsa-miR-4488, hsa-miR-4491, hsa-miR-4493, hsa-miR-4494, hsa-miR-4495, hsa-miR-4496, hsa-miR-4497,
hsa-miR-4499, hsa-miR-449a, hsa-miR-449b-3p, hsa-miR-449b-5p, hsa-miR-449c-3p, hsa-miR-449c-5p, hsa-miR-4500, hsa-miR-4502, hsa-miR-4503, hsa-miR-4504, hsa-miR-4505, hsa-miR-4506, hsa-miR-4507, hsa-miR-4508, hsa-miR-4509, hsa-miR-450a-1-3p, hsa-miR-450a-2-3p, hsa-miR-450b-3p, hsa-miR-450b-5p, hsa-miR-4510, hsa-miR-4511, hsa-miR-4512, hsa-miR-4514, hsa-miR-4516, hsa-miR-4518,
hsa-miR-4519, hsa-miR-451a, hsa-miR-451b, hsa-miR-452-3p, hsa-miR-452-5p, hsa-miR-4521, hsa-miR-4522, hsa-miR-4524a-3p, hsa-miR-4524a-5p, hsa-miR-4524b-3p, hsa-miR-4524b-5p, hsa-miR-4525, hsa-miR-4526, hsa-miR-4527, hsa-miR-4528, hsa-miR-4530, hsa-miR-4531, hsa-miR-4533, hsa-miR-4534, hsa-miR-4535, hsa-miR-4537, hsa-miR-4538, hsa-miR-4539, hsa-miR-454-3p, hsa-miR-4540,
hsa-miR-455-3p, hsa-miR-455-5p, hsa-miR-4632-5p, hsa-miR-4633-3p, hsa-miR-4635, hsa-miR-4637, hsa-miR-4639-3p, hsa-miR-4639-5p, hsa-miR-4640-3p, hsa-miR-4640-5p, hsa-miR-4641, hsa-miR-4642, hsa-miR-4643, hsa-miR-4644, hsa-miR-4645-3p, hsa-miR-4645-5p, hsa-miR-4646-3p, hsa-miR-4647, hsa-miR-4648, hsa-miR-4649-3p, hsa-miR-4649-5p, hsa-miR-4650-3p, hsa-miR-4650-5p, hsa-miR-4651, hsa-miR-4652-3p,
hsa-miR-4652-5p, hsa-miR-4653-3p, hsa-miR-4653-5p, hsa-miR-4654, hsa-miR-4655-5p, hsa-miR-4657, hsa-miR-4658, hsa-miR-4659a-3p, hsa-miR-4659a-5p, hsa-miR-4659b-3p, hsa-miR-4659b-5p, hsa-miR-466, hsa-miR-4660, hsa-miR-4662a-3p, hsa-miR-4662b, hsa-miR-4664-5p, hsa-miR-4665-5p, hsa-miR-4666a-3p, hsa-miR-4666a-5p, hsa-miR-4666b, hsa-miR-4667-3p, hsa-miR-4667-5p, hsa-miR-4668-3p, hsa-miR-4668-5p, hsa-miR-4669,
hsa-miR-4670-3p, hsa-miR-4670-5p, hsa-miR-4671-3p, hsa-miR-4672, hsa-miR-4673, hsa-miR-4674, hsa-miR-4675, hsa-miR-4676-3p, hsa-miR-4676-5p, hsa-miR-4677-3p, hsa-miR-4677-5p, hsa-miR-4678, hsa-miR-4680-3p, hsa-miR-4680-5p, hsa-miR-4681, hsa-miR-4682, hsa-miR-4683, hsa-miR-4684-5p, hsa-miR-4685-3p, hsa-miR-4685-5p, hsa-miR-4686, hsa-miR-4687-5p, hsa-miR-4688, hsa-miR-4689, hsa-miR-4690-3p,
hsa-miR-4691-3p, hsa-miR-4691-5p, hsa-miR-4692, hsa-miR-4693-3p, hsa-miR-4694-3p, hsa-miR-4695-3p, hsa-miR-4695-5p, hsa-miR-4696, hsa-miR-4697-3p, hsa-miR-4697-5p, hsa-miR-4698, hsa-miR-4699-3p, hsa-miR-4699-5p, hsa-miR-4700-3p, hsa-miR-4700-5p, hsa-miR-4701-3p, hsa-miR-4701-5p, hsa-miR-4703-5p, hsa-miR-4704-3p, hsa-miR-4706, hsa-miR-4708-5p, hsa-miR-4709-3p, hsa-miR-4709-5p, hsa-miR-4710, hsa-miR-4711-3p,
hsa-miR-4711-5p, hsa-miR-4712-3p, hsa-miR-4713-5p, hsa-miR-4715-5p, hsa-miR-4716-3p, hsa-miR-4716-5p, hsa-miR-4717-3p, hsa-miR-4718, hsa-miR-4719, hsa-miR-4720-3p, hsa-miR-4721, hsa-miR-4722-3p, hsa-miR-4722-5p, hsa-miR-4723-3p, hsa-miR-4723-5p, hsa-miR-4724-3p, hsa-miR-4724-5p, hsa-miR-4725-3p, hsa-miR-4725-5p, hsa-miR-4726-5p, hsa-miR-4727-3p, hsa-miR-4727-5p, hsa-miR-4728-5p, hsa-miR-4729, hsa-miR-4731-3p

microRNA set: Transcriptional misregulation in cancer
